Organism: Danio rerio
Source: FishEnrichr library GO Biological Process GeneRIF Predicted zscore
Set type: genes predicted for the term from their co-expression with genes already linked to it

Genes (113):
egfra mcamb foxc1b gata4 pkd2 col12a1a bag3 tgfb2 mmp15b actn2b quob fermt2 vclb fbn3 slc20a1b net1 dysf itga5 igf2b flt1 ehd1b ephb4b macf1a mmp2 klf6a
tgfb3 ctsk kdrl krt8 il6st dpt col12a1b piezo1 cav1 kank3 yap1 foxo4 amotl2a hmcn2 zeb1b mical2a kdm6ba p4ha2 tbx20 rock2a col18a1a akt2 tgfb1a epas1b cemip2
socs3a itgb1a ltbp3 adgra2 ddit3 ppp2r3a ldb3a tie1 rhoua prdm5 bmp10 myo18ab pdgfra pard6gb myo1ea fn1a tnfrsf1a cdh5 vgll4b smad1 tnnt2a hes1 mmp14b gna12a tpm4a
hspb7 cdh2 heg1 mmp15a il4r.1 eng notch1b hspg2 spry4 aqp8a.1 dusp6 myh10 fn1b kdr crip2 myo1cb lamb1a gata5 pdgfrb ahr2 mmp14a fzd2 plxnb2a.1 creb3l2 jdp2b
jam3b inppl1a ccdc80 msna nppb lrp5 cavin1b slit3 plod1a nppa hapln1a acvrl1 trpv4

Gene list: ventricular cardiac muscle cell development (GO:0055015)
